Methanothermococcus thermolithotrophicus: curated Gene Ontology annotations
Source: UniProt-GOA
Evidence codes: EXP inferred from experiment; IDA direct assay; ISS sequence or structural similarity

regulation of DNA-templated transcription (biological process, GO:0006355)
- tfs (Transcription factor S): involved in, IDA PMID:10777522; involved in, IDA PMID:15130130

cytoplasm (cellular component, GO:0005737)
- O52980 (Short-type peptidyl-prolyl cis-trans isomerase): located in, EXP PMID:9440528

acetyl-CoA C-acetyltransferase activity (molecular function, GO:0003985)
- A0A384E138 (Acetyl-CoA acetyltransferase): enables, EXP PMID:29531083

hydroxymethylglutaryl-CoA synthase activity (molecular function, GO:0004421)
- A0A384E143 (Hydroxymethylglutaryl-CoA synthase): enables, EXP PMID:29531083

peptidyl-prolyl cis-trans isomerase activity (molecular function, GO:0003755)
- O52980: enables, EXP PMID:9440528; enables, EXP PMID:10631007

zinc ion binding (molecular function, GO:0008270)
- tfs: enables, ISS
